Organism: Mus musculus (genes given as human orthologs)
Source: Harmonizome dataset MPO Gene-Phenotype Associations
Set type: phenotype
Association: gene-phenotype associations from phenotyping studies of knockout mice
Measurement: association by various assays depending on phenotype

Genes (40):
PILRB IL18 HSPB8 SERPINE1 CXCL6 PGLYRP2 ARID5A SIGLEC1 MAVS IRAK2 TICAM1 IRAK4 IL1R1 CTSC C5AR1 TNF PELI1 TOLLIP IFIT2 MYD88 IRF5 TNFRSF1A TLR4 C3 SPP1
TXNDC2 PRKAB1 BBS12 CLIC4 NMU ENPP2 C3AR1 CD19 TRADD F3 STING1 CD14 FOXN1 UNC93B1 NFKBIB

Gene list: decreased circulating interleukin-6 level
reduction in the amount in the blood of a cytokine that stimulates the growth and differentiation of B-cells and is also a growth factor for hybridomas and plasmacytomas, and is produced by many different cells including T-cells, monocytes and fibroblasts (Mammalian Phenotype Ontology, MP_0008597)
Link: http://www.informatics.jax.org/searches/Phat.cgi?id=MP:0008597
